Organism: Homo sapiens
Source: Harmonizome dataset DisGeNET Gene-Phenotype Associations
Set type: phenotype
Association: gene-phenotype associations curated from genetic association studies
Measurement: genetic association by data aggregation from genome-wide association and other genetic association studies

Genes (8):
- PMP22 (peripheral myelin protein 22)
- COL6A2 (collagen type VI alpha 2 chain)
- SLC52A3 (solute carrier family 52 member 3)
- COL6A3 (collagen type VI alpha 3 chain)
- TRPV4 (transient receptor potential cation channel subfamily V member 4)
- COL12A1 (collagen type XII alpha 1 chain)
- COL6A1 (collagen type VI alpha 1 chain)
- TTN (titin)

Set: Diaphragmatic Paresis
Link: https://www.disgenet.org/browser/0/1/0/C0521532
